Organism: Homo sapiens
Source: miEAA, miRTarBase mature

microRNAs (7):
- hsa-miR-1297
- hsa-miR-26a-5p
- hsa-miR-26b-5p
- hsa-miR-3121-3p
- hsa-miR-4465
- hsa-miR-4762-5p
- hsa-miR-5697

microRNA set: ADGRG7
